Organism: Homo sapiens
Source: DisGeNET, all sources
Class: Sign or Symptom

Score 0.1 to 0.3 (10):
THAP1, COL6A3, TIMM8A, ATN1, KMT2B, SLC39A14, ANO3, PANK2, COASY, C19orf12

Score below 0.1, mostly text-mined (3):
GCH1, OMD, DYT17

Disease: Oromandibular dystonia
UMLS: C2242577
